Organism: Mus musculus
Source: miEAA, miRTarBase mature

microRNAs (1):
- mmu-miR-136-5p

microRNA set: Uba6
